Set: cyp2u1
Species: Homo sapiens
Database: Harmonizome dataset GeneRIF Biological Term Annotations
Description: cytochrome P450, family 2, subfamily U, polypeptide 1. This gene encodes a member of the cytochrome P450 superfamily of enzymes. The cytochrome P450 proteins are monooxygenases which catalyze many reactions involved in drug metabolism and synthesis of cholesterol, steroids and other lipids. This enzyme is a hydroxylase that metabolizes arachidonic acid, docosahexaenoic acid, and other long chain fatty acids. [provided by RefSeq, Jul 2008] (NCBI Entrez Gene Database, 113612)
Set type: biological term
Association: gene-biological term associations from literature-supported statements describing functions of genes
Measurement: association by literature curation

Genes (2):
CYP1B1, CYP2U1
